small maxillary prominence
Mus musculus, Mouse Genome Informatics, Mammalian Phenotype annotations of single-gene genotypes

reduced size of the paired dorsal prominences formed by bifurcation of the first pharyngeal arches in the embryo that unite with the ipsilateral medial nasal process to form the upper jaw

Identifier: MP:0030342
Synonyms: decreased maxillary prominence size; reduced maxillary prominence size; small embryonic maxillary process; small maxillary process
Parent terms: is a abnormal maxillary prominence morphology

Genes whose perturbation gives this phenotype (1):
- Nubp2 (nucleotide binding protein 2): Nubp2<dor>/Nubp2<dor> PMID:31733190
